Organism: Homo sapiens
Source: Enrichr library GWAS Catalog 2025
Set type: genes mapped to variants associated with a trait
Resource: https://www.ebi.ac.uk/gwas

Genes (10):
ALOX15, BMP10, CYLC2, HLA-DQA1, IL33, PTPRN2, RFC5, STX18, VSIG10, WSB2

Gene set: CHRONIC RHINOSINUSITIS
